# MP_PREMATURE_ENDOCHONDRAL_BONE_OSSIFICATION

Organism: Mus musculus
Source: MSigDB 2026.2.Mm, Mammalian Phenotype Ontology

early onset of bone formation in bones that form from cartilage

Members (8):
Fgfr2, Fgfr3, Hdac4, Nsdhl, Pfas, Pthlh, Thrb, Twist1

Exact source: MP:0003417
